PMC3877660 F1
Homo sapiens, Enrichr library PFOCR Pathways 2023

Study: PMC3877660
Set type: genes read from a pathway figure of a published paper
Resource: https://pfocr.wikipathways.org/

Genes (24):
DACT1 GRB7 AR CRK CBL AXIN2 EGF LRP6 GRB2 EREG WNT3 WNT3A TGFA EGFR PIM1 WNT1 PTEN MTOR LRP5 APC NEU2 SMAD7 WNT2 GSK3B
